Rhinolophus darlingi: curated Gene Ontology annotations
Source: UniProt-GOA
Evidence codes: ISS sequence or structural similarity

mitochondrial inner membrane (cellular component, GO:0005743)
- MT-CO2 (Cytochrome c oxidase subunit 2): located in, ISS

respiratory chain complex IV (cellular component, GO:0045277)
- MT-CO2: part of, ISS

cytochrome-c oxidase activity (molecular function, GO:0004129)
- MT-CO2: enables, ISS; contributes to, ISS
